Organism: Mus musculus
Source: MSigDB 2026.2.Mm, Reactome pathways

Members (10):
- A2m (alpha-2-macroglobulin)
- C1qbp (complement component 1, q subcomponent binding protein)
- F12 (coagulation factor XII (Hageman factor))
- Hrg (histidine-rich glycoprotein)
- Klkb1 (kallikrein B, plasma 1)
- Kng2 (kininogen 2)
- Krt1 (keratin 1)
- Plaur (plasminogen activator, urokinase receptor)
- Prcp (prolylcarboxypeptidase (angiotensinase C))
- Serping1 (serine (or cysteine) peptidase inhibitor, clade G, member 1)

Gene list: REACTOME_FXIIA_ACTIVATES_PLASMA_KALLIKREIN_KININ_SYSTEM
FXIIa activates plasma kallikrein-kinin system
Exact source: R-MMU-9970672
